Rheaume Et al.Nat Commun.27 Retina Mouse
Mus musculus, Enrichr library CellMarker 2024

Set type: marker genes of a cell type
Resource: http://bio-bigdata.hrbmu.edu.cn/CellMarker/

Genes (12):
Pappa2, Col13a1, Palmd, C1galt1, Runx1, Dcn, Cfp, Mef2c, Slc35f2, Podn, Skap1, Col28a1
